mmu-miR-1968-5p
Mus musculus, DIANA-TarBase v9

Targets supported by HITS-CLIP (3):
- Pptc7 (PTC7 protein phosphatase homolog)
- Cryab (crystallin, alpha B)
- Tbc1d10c (TBC1 domain family, member 10c)
